Organism: Homo sapiens
Source: Harmonizome dataset Phosphosite Textmining Biological Term Annotations
Set type: biological term
Association: protein-biological term associations by occurrence of biological term in abstracts of publications describing phosphosite on protein
Measurement: association by text-mining

Genes (86):
INCENP, MAPK14, ARPC1B, GSK3B, KNL1, HDAC5, CPEB1, NEDD1, CENPA, PARD3, CHEK2, ARHGEF2, YY1, DSN1, TP53, BUB1B, H2AC13, TP73, H3-3A, CDCA5, PHLDA1, MAP9, DCTN1, H3C1, CDCA2,
CDK1, CTNNB1, H2AX, HDAC9, CCNE1, PIN1, RALA, PCNT, MDM2, SRC, LATS2, YAP1, AURKAIP1, MYCN, PLK1, HDAC4, ZWINT, MAPK9, RACGAP1, MCM2, ELK1, RASSF1, RAF1, AURKA, CHMP4C,
STAT3, BORA, MAPK8, RELA, DNM1L, H3-3B, TACC1, RB1, DIAPH2, MYBBP1A, WWC1, TACC3, CETN2, AKT1, VIM, PSRC1, CDCA8, AURKB, PPP1CA, NDC80, NINL, SHCBP1, CCND1, MAPRE3, BIRC5,
KIF2C, CDC25B, PKMYT1, CHEK1, VHL, AURKC, KIF23, NSUN2, CKAP2, LIMK2, MAK

Set: aurora
